# partial motor epilepsy

Organism: Homo sapiens
Source: Rat Genome Database disease ontology annotations
Evidence codes: IAGP association of genotype and phenotype

A disorder characterized by recurrent localized paroxysmal discharges of cerebral neurons that give rise to seizures that have motor manifestations. The majority of partial motor seizures originate in the FRONTAL LOBE (see also EPILEPSY, FRONTAL LOBE). Motor seizures may manifest as tonic or clonic movements involving the face, one limb or one side of the body. A variety of more complex patterns of movement, including abnormal posturing of extremities, may also occur.

Genes annotated directly (21):
- SCN1A (sodium voltage-gated channel alpha subunit 1): IAGP from ClinVar PMID:14738421
- NSDHL (NAD(P) dependent 3-beta-hydroxysteroid dehydrogenase NSDHL): IAGP from ClinVar PMID:28492532
- MECP2 (methyl-CpG binding protein 2): IAGP from ClinVar PMID:25741868
- CACNA1E (calcium voltage-gated channel subunit alpha1 E): IAGP from ClinVar PMID:17660294
- EIF2AK2 (eukaryotic translation initiation factor 2 alpha kinase 2): IAGP from ClinVar PMID:25741868
- CLCN4 (Cl-/H+ antiporter 4): IAGP from ClinVar PMID:25741868
- SCN8A (sodium voltage-gated channel alpha subunit 8): IAGP from ClinVar PMID:25741868
- ASH1L (ASH1 like histone lysine methyltransferase): IAGP from ClinVar PMID:25741868
- NPRL2 (NPR2 like, GATOR1 complex subunit): IAGP from ClinVar PMID:25741868
- GABRA1 (gamma-aminobutyric acid type A receptor subunit alpha1): IAGP from ClinVar PMID:25741868
- MED27 (mediator complex subunit 27): IAGP from ClinVar PMID:25741868
- SZT2 (SZT2 subunit of KICSTOR complex): IAGP from ClinVar PMID:23932106
- NMNAT1 (nicotinamide nucleotide adenylyltransferase 1): IAGP from ClinVar PMID:20301475; IAGP from ClinVar PMID:25741868
- MED12 (mediator complex subunit 12): IAGP from ClinVar PMID:25741868
- CLTC (clathrin heavy chain): IAGP from ClinVar PMID:25741868
- ATP1A3 (ATPase Na+/K+ transporting subunit alpha 3): IAGP from ClinVar PMID:15260953
- CHD2 (chromodomain helicase DNA binding protein 2): IAGP from ClinVar PMID:23708187
- CAPRIN1 (cell cycle associated protein 1): IAGP from ClinVar PMID:25741868
- NEXMIF (neurite extension and migration factor): IAGP from ClinVar PMID:25741868
- CACNA1D (calcium voltage-gated channel subunit alpha1 D): IAGP from ClinVar PMID:25741868
- CHRNB2 (cholinergic receptor nicotinic beta 2 subunit): IAGP from ClinVar PMID:25741868

Identifier: DOID:3327
Synonyms: focal clonic seizure; focal clonic seizures; Focal Motor Epilepsy; focal motor seizure; Focal Tonic Seizure; Focal Tonic Seizures
Parent terms: is a focal epilepsy
